Gene list: POEMS Syndrome
Species: Homo sapiens
Database: Enrichr library DisGeNET
Set type: genes associated with a disease
Resource: https://www.disgenet.org

Genes (13):
IGLL5 VEGFA IGLV@ IGLV1-44 MYOM2 HGF SDC1 BMS1P20 IL1B IGLV1-40 FGF2 IL6 IGLL1
